TFAP2A-AS1 (TFAP2A antisense RNA 1)
Homo sapiens, LncTarD

Positively regulated targets (2):
- NISCH (nischarin): Gastric cancer, ceRNA(miR-3657), cell migration(-);cell proliferation(-); PMID 34727954
- SMAD2 (SMAD family member 2): Breast cancer, ceRNA(miR-933), cell proliferation(-);cell invasion(-);tumorigenesis(-); PMID 30768589
